Organism: Rattus norvegicus
Source: Rat Genome Database disease ontology annotations
Evidence codes: ISO sequence orthology

Genes annotated directly (1):
- Actg1 (actin, gamma 1): ISO from CTD; ISO from OMIM; ISO from ClinVar PMID:11474115

Disease: autosomal dominant nonsyndromic deafness 20
An autosomal dominant nonsyndromic deafness that is characterized by postlingual onset with high frequency progressive hearing loss and has material basis in mutation in the ACTG1 gene on chromosome 17q25.
Identifier: DOID:0110550
Synonyms: autosomal dominant deafness 20; AUTOSOMAL DOMINANT NONSYNDROMIC HEARING LOSS 20; Deafness, autosomal dominant 20/26; DFNA20; DFNA26
Parent terms: is a autosomal dominant nonsyndromic deafness
